Organism: Homo sapiens
Source: miEAA, NPInter mature

microRNAs (1):
- hsa-miR-16-1-3p

microRNA set: PGLYRP1
